# resistance to chemicals: decreased (NP40)

Organism: Candida albicans SC5314
Source: Candida Genome Database phenotype annotations

Genes whose perturbation gives this phenotype (1):
- CAT1 (catalase A): null, homozygous diploid, classical genetics PMID:12906099

Parent terms: is a resistance to chemicals: decreased
